spontaneous skin ulceration
Mus musculus, Mouse Genome Informatics, Mammalian Phenotype annotations of single-gene genotypes

unpredictable appearance of skin lesions, usually with inflammation

Identifier: MP:0001209
Synonyms: skin ulceration
Parent terms: is a skin lesions

Genes whose perturbation gives this phenotype (29):
- Mims2 (mitochondrial inner membrane scaffold 2): Fam210b<em1Cya>/Fam210b<em1Cya> PMID:39000360
- Ly6a (lymphocyte antigen 6 family member A): Ly6a<tm2(RUNX1)Grau>/Ly6a<+> PMID:15477599
- Noa (Naruto Otsuka atrichia): Noa/Noa<+>
- Fn1 (fibronectin 1): Fn1<tm2Feb>/Fn1<tm2Feb> PMID:12847088
- Nfkbia (nuclear factor of kappa light polypeptide gene enhancer in B cells inhibitor, alpha): Nfkbia<tm1Stw>/Nfkbia<tm1Stw> PMID:8628301
- Nfkbiz (nuclear factor of kappa light polypeptide gene enhancer in B cells inhibitor, zeta): Nfkbiz<tm1Mamo>/Nfkbiz<tm1Mamo> PMID:15491998
- Fads2 (fatty acid desaturase 2): Fads2<tm1Mtna>/Fads2<tm1Mtna> PMID:19351970
- Pstpip2 (proline-serine-threonine phosphatase-interacting protein 2): Pstpip2<Lupo>/Pstpip2<Lupo> PMID:16397132
- Errfi1 (ERBB receptor feedback inhibitor 1): Errfi1<tm1Kln>/Errfi1<tm1Kln> PMID:16648858
- E2f4 (E2F transcription factor 4): E2f4<tm1Jrn>/E2f4<tm1Jrn> PMID:10983977
- Clic4 (chloride intracellular channel 4): Clic4<tm1.1Yus>/Clic4<tm1.1Yus> PMID:22613027
- Rbm38 (RNA binding motif protein 38): Rbm38<tm1.1Xch>/Rbm38<tm1.1Xch> PMID:25512531
- Neil1 (nei endonuclease VIII-like 1 (E. coli)): Neil1<tm1Rsld>/Neil1<tm1Rsld> PMID:16446448
- Col5a2 (collagen, type V, alpha 2): Col5a2<tm1Rmz>/Col5a2<tm1Rmz> PMID:7704020
- Sting1 (stimulator of interferon response cGAMP interactor 1): Sting1<em1Jmin>/Sting1<+> PMID:28951494
- Ptpn6 (protein tyrosine phosphatase, non-receptor type 6): Ptpn6<me-v>/Ptpn6<me-v> PMID:7840851
- Plcb3 (phospholipase C, beta 3): Plcb3<tm1Dwu>/Plcb3<tm1Dwu> PMID:10669417
- Ptch2 (patched 2): Ptch2<tm1Hui>/Ptch2<tm1Hui> PMID:16914743; Ptch2<tm1Hui>/Ptch2<+> PMID:16914743
- Ikbkg (inhibitor of kappaB kinase gamma): Ikbkg<tm1.1Dwat>/Ikbkg<+> PMID:23871670
- Itgb2 (integrin beta 2): Itgb2<tm2Bay>/Itgb2<tm2Bay> PMID:10228023
- Naglu (alpha-N-acetylglucosaminidase (Sanfilippo disease IIIB)): Naglu<tm1Efn>/Naglu<tm1Efn> PMID:10588735
- Ahr (aryl-hydrocarbon receptor): Ahr<tm1Gonz>/Ahr<tm1Gonz> PMID:9396142
- Rbl1 (RB transcriptional corepressor like 1): Rbl1<tm1Mru>/Rbl1<tm1Mru> PMID:9819431
- Col17a1 (collagen, type XVII, alpha 1): Col17a1<em15Dcr>/Col17a1<em15Dcr> PMID:37796769; Col17a1<em2Dcr>/Col17a1<em2Dcr> PMID:37796769
- Lamc2 (laminin, gamma 2): Lamc2<jeb>/Lamc2<jeb> PMID:20336083
- Mpzl3 (myelin protein zero-like 3): Mpzl3<rc>/Mpzl3<rc> PMID:15482472; Mpzl3<tm1(KOMP)Mbp>/Mpzl3<tm1(KOMP)Mbp> PMID:24531688
- Scd1 (stearoyl-Coenzyme A desaturase 1): Scd1<flk>/Scd1<flk> PMID:16040962
- Trp63 (transformation related protein 63): Trp63<tm2Brd>/Trp63<+> PMID:16107615; Trp63<tm1.1Elrf>/Trp63<tm1.1Elrf> PMID:19570515
- Tom1l2 (target of myb1-like 2 (chicken)): Tom1l2<Gt(XG909)Byg>/Tom1l2<Gt(XG909)Byg> PMID:18343975; Tom1l2<Gt(XG909)Byg>/Tom1l2<+> PMID:18343975
